Organism: Homo sapiens
Source: Harmonizome dataset JASPAR Predicted Human Transcription Factor Targets 2025
Set type: transcription factor
Association: target gene-transcription factor associations predicted using known transcription factor binding site motifs
Measurement: association by computational motif search

Genes (1458):
H4C15, PEAK3, OPN1MW3, VPS72, ARL9, KRTAP5-11, TRIM6-TRIM34, SPNS1, SPDYE8, WDR70, ASMT, SLC39A13-AS1, CRCP, OR5C1, LGALS3, SLC14A2, MMACHC, ATG101, CTSB, MMP12, FAM25G, GTF3C6, GPHRA, CRIPTO3, ATAT1,
OR2T5, C1QTNF1, OOSP4B, ZNF784, FSD1L, MAP1LC3C, TMCO2, MRPL13, TPSB2, PTPRA, SEC14L2, EIF5AL1, CDC42EP1, FANCG, TRAPPC8, SMG8, OR4N2, NLRP4, SH3BP5, CDPF1, ZNF843, CARHSP1, DCAF10, RAB26, UFC1,
H3C7, ZIM3, MYADM, COQ10A, PLOD1, NUDT19, CPSF2, GGTLC1, SLC38A3, MCTS1, PRMT1, SPATA17, ZNF212, ITIH1, PRDX1, MAST2, ARPC2, RBL2, RCCD1, LYG1, TLN1, CREB3L4, F11R, ZNF735, NMRK2,
TARM1, TNPO2, NAT8, MRLN, ABHD4, SMIM31, CTSC, FGF13, CD52, GORAB, FMO4, LY6G6F, PRSS58, NDUFB4, ARSF, ZNF789, EVC, MTAP, SELENOP, CLCN6, NPIPA8, DHX9, LOXL1, THOC3, TTC24,
NEIL1, EFHD1, HSD17B3, APOH, FZD9, EXOSC3, GLT6D1, RRAS2, SLC27A1, SLC44A5, MLST8, MBLAC1, UQCRC1, SPAG4, CAPN1, CCDC200, RLF, ODF4, GABRR3, DGCR8, SCGB2A1, SUN3, ZNF292, ZNF154, SPDYE18,
ZSWIM1, LAP3, MAGIX, VN1R5, TUBB8B, RLIG1, GAS2L1, WDR5, OR9I1, OR10R2, OR7G2, AMPD2, BRCA2, COL26A1, ENTHD1, BCAP29, GRB7, CASP10, SLC2A3, WASL-DT, GNS, CAMLG, COPS4, CYGB, PNKD,
TM4SF5, WIPI2, TBC1D30, FZR1, CPHXL, H2BC4, S100A11, CCDC9, RNASE1, PRAMEF20, P2RY8, FAM174C, TEX51, PEX11A, GLTPD2, TARDBP, NPPC, RPL11, WDR93, TAF1L, ZNF83, NOP2, RPP14, PKD1L2, ADCK1,
GTF2E2, HTD2, FKBP11, LHX2, HNMT, PLCG2, DOC2A, KRTAP5-2, UNC45B, ZNF716, CORT, IFI44L, TXLNA, RTF1, TSPO, CHURC1-FNTB, SMIM33, HROB, DUSP29, CFAP73, WASH8P, CCDC174, BLOC1S1, STIM1, CFAP47,
KCNN1, SERPINA3, PCDHGA6, FNDC9, FDCSP, ZNF534, SMOX, UBOX5, PM20D1, VPS37B, PRDX4, SERHL2, SCAP, ITGB1BP2, ASCC1, PRAMEF26, ASB16, ELSPBP1, NME2, SEC23A, OR7A10, ADGRE2, ECSIT, ZNF500, RBM19,
CUL5, ZNF575, SRGAP2, SYT16, SRGN, TMEM94, OR5J2, TULP2, NLRP8, CD22, OR2B2, SCN10A, ZNF862, SPRR2G, CD2AP, LNC-LBCS, SCNN1B, HOOK2, UBE2D3, ANXA1, FAM161B, MRO, COQ6, OR1L3, GLYCTK,
PROC, MTFP1, SPRY3, APH1B, SHLD1, PDHA1, TAC4, FGF6, FARP1, ZNF578, ZNF778, CEP85, LRRC37A2, PQBP1, RNF151, PRR27, THEMIS, GABPA, ZNF253, SPRR2B, POMGNT1, F2RL2, ANKLE1, IL32, GPR171,
COMMD3-BMI1, ZC4H2, TCEAL7, ACTR3, TAS2R8, GRIA2, RRAD, CPNE2, ZNF254, LECT2, FURIN, RAB37, PELI2, SLC49A4, RPS27, SPATS2L, TANK, WFDC10B, AREG, RGPD1, ROBO4, CADM3, SORBS3, TMUB2, KLK13,
CCL18, BTN3A1, IFIT3, PCDHB11, ULBP2, PRKCG, BCL2A1, RSL1D1, SMAD1, TMSB10, RNF141, KCNK18, ASCL5, HIGD1B, OVCH2, MAPRE1, PIGU, CTDSPL2, H2AC11, SPMIP3, MBD3L2B, TMEM255A, SLC38A1, POLR3H, ERI1,
SAA2, CAPN6, ASDURF, RAD51B, PRDM1, THSD4, FBXO4, MFAP2, RPL13A, NCMAP, ARHGEF7, HECA, LRIT2, LTA, UNC5B, MYO3B, NBR1, KIF18A, METTL15, PBX1, TBATA, BRCA1, UBE2Z, SMOC2, CETN1,
PRB3, TRIT1, ZG16B, RPS8, SPRYD3, ARPIN-AP3S2, SYF2, ACADVL, GTPBP6, OGN, ZNF714, NUDT7, CLPSL2, CFH, ADAM20, DEFB105B, SP8, COX15, GNAO1, SLC3A2, OR5K2, PLCB1, SPRR2F, OR8U1, PRPS1L1,
NCOA7, ARHGEF9, ZNF260, APLF, SNRPE, TRIM49B, NBDY, GASK1B, LDLR, KCTD11, VCAM1, SLC19A1, TNNT3, PDLIM5, RACGAP1, VWA5A, PI16, FBXO48, KEL, SLC22A13, POLR2F, SDR39U1, SELENOW, SLC26A11, ATP5IF1,
VTA1, ANGPTL5, OR4K5, ABCA8, DNPEP, AMER2, CTIF, COL4A2, ESPL1, TAFA4, MAP1S, EPB41L1, NDEL1, COX5A, KLHL12, WDR13, GSC2, EVPLL, CLEC4C, POLR3E, RPL5, PRAMEF14, NANOGNB, TRIM43B, KCNS1,
CORO7-PAM16, PSMD8, RPGRIP1L, ERICH5, ATP6V0A2, PLA2G4C, TAF5, ALAD, GABPB2, CARNS1, CDC42SE1, APOL5, LIMK1, MAVS, RBM8A, MEIOB, CD37, TMEM39B, OR4D9, CAMSAP3, CDK12, ZNF157, MUC20, SPDYE11, PCGF3,
RLN3, ZBED11, NAA16, HAUS1, OR12D2, AADACL2, SCARB1, G3BP2, SLC35G6, PPP1R9B, PRICKLE3, CUTC, AKAP14, PARP9, PIGL, FFAR2, PPP1R15A, RPS15, MAP1LC3A, COX6B1, TRIM64, PPP4C, AMHR2, DEDD2, RPL14,
GPATCH1, SPDYE17, ABHD13, DDIAS, RPS9, ATCAY, SPCS1, FKBPL, EIF4B, GIPC3, ATP5F1A, CFAP418, TLCD3B, PRAMEF13, ZNF723, TEX13D, SNORC, SPDYE12, SMIM47, GNG14, GSDMC, PSMB4, FAM151A, XRCC5, SPATA12,
GPR142, FBF1, MMAB, GPC3, MRPS17, RGS4, RPGRIP1, DYNLT3, ITGB5, SPANXA2, ZYG11B, PTDSS2, SEC14L6, TRIM56, ATP6V1E1, SCRN3, BRWD1, LHFPL5, PRAMEF11, GLOD5, TTLL10, PMM1, OCRL, CCDC159, ZNF365,
LGALS3BP, CLPP, KPNA6, ACSM5, SCN3B, SLC9B2, FUT5, CBFA2T2, TGM7, MST1R, PPIP5K1, SMCO2, CNTN2, RTEL1, RAMP2, HMG20B, DPYSL5, PRAMEF6, UBE2I, DRG2, CSNK1E, RGPD2, TJP3, ZNF616, EDDM3A,
ATF7, OR13C8, HERPUD1, PRAMEF4, GIMAP5, FBXO6, TUBB8, FDPS, DCUN1D1, NME4, SMARCD1, CEP295, SMUG1, TP53RK, FAM177A1, DCAF4L1, MTBP, PLIN2, AP5S1, MVK, KRTAP10-11, TMEM14A, ZNF581, ZNF580, PMPCB,
GUK1, CLTA, IFITM2, OR5H6, ACOT4, CCDC12, ARF1, CATSPERG, SCIMP, L1TD1, ST3GAL6, PPM1N, SLC35A3, LSM12, LY6E, ZNF609, VASP, SNRNP35, AKNA, STMN3, EDARADD, GPX4, OTOA, SNU13, SMIM40,
MARCHF2, SRARP, NHERF4, KDSR-DT, OTULIN-DT, SPATA31H1, CIRSR, MPHOSPH9, ZNF490, FUT2, B4GALNT2, FCRLB, EIF1B, RMDN1, SPATA45, URAD, SCRN2, CNKSR1, UHRF1, KRTAP5-10, ZNF366, MYLIP, CCNJ, SLC24A5, MT1X,
ANXA8L1, NDUFAF1, IL10RA, EIF3B, SSX7, RARRES2, APLP1, KIF17, ZNF761, OR6J1, MAP2K1, GRN, NMS, TTC1, PIKFYVE, RRP1B, DDX27, GPAA1, TREML4, TIPIN, DPPA2, KAT5, RDH12, B3GALT5, RBM5,
GDNF, AVEN, LMO2, TMEM191C, FREM1, MCM7, CPNE3, PLIN1, VANGL2, COLEC11, OR1I1, PIGR, SPSB1, U2AF2, DDX19B, AP3B1, MSH2, ZAR1L, METTL9, RPL7L1, LAMA4, TMEM106B, GRAMD1C, USP7, BORCS7,
AARS1, FAM234A, MAIP1, KMT5C, CAMKK2, BRIP1, MARK4, FERMT3, ZGLP1, EXT1, LY96, PCBP4, DVL2, ZNF626, CYP1A2, ICAM3, ZSCAN1, CCL22, NUP85, DAND5, ZFYVE19, ZFYVE16, NOLC1, KRTAP13-3, DHTKD1,
FEM1C, PPP4R4, TMEM167B, STK36, GPRIN1, VPS26A, RAB25, ZBTB42, KPTN, CADPS, ATG2A, TMEM92, KIN, BBS5, SMARCA4, GHRHR, RANBP2, COG3, RNF25, TSPAN4, KRT81, OR9G4, ATP5F1C, H2BC3, LITAFD,
SPMIP10, OR52N4, RAB3GAP1, AHRR, CSF1R, ARCN1, AEN, YBX1, HERC6, SNX31, TRIM58, TMED2, GTF3C5, NPFFR2, TMEM67, CYSLTR1, SPOP, ZNRF2, HDAC1, BTN2A2, SMKR1, ZNF138, CCL27, AS3MT, CASS4,
PISD, CACNA2D4, CGN, DCAKD, NOL10, MMP10, RHOJ, LRTM1, VKORC1, CYP27B1, CLCN3, MPZ, OR2G2, ECHDC1, ARHGEF18, SLC39A5, MYCT1, ARHGAP11B, WNK1, ZNF43, KCNJ6, CD200R1L, ZNF492, FGD2, MAPRE3,
RAD23A, CCDC18, OR11A1, RERE, IFNL1, PPME1, C2CD3, CELA2A, LEKR1, SEPHS2, VDAC2, FPGT-TNNI3K, OR51E1, CC2D1A, PLPP6, NOP53, PLAAT2, GARIN1A, RPSA2, ARHGAP11A-SCG5, DDIT3, PCSK4, LAMB1, MCCC1, CALCOCO2,
PDP2, GSTA5, RNF207, ITGB4, NEIL2, MESP2, VSTM1, COPS5, NFKB2, DDI2, AAR2, GTF3C1, KAZALD1, PHGDH, EVA1A, ATIC, RFX2, ZNF3, AKR1B10, MCF2, OR14A16, SPACA5B, REEP6, ALG13, EI24,
GALNT6, PPP5C, CYSRT1, IKZF2, ATMIN, DPPA3, FRRS1, TMEM74, BRS3, ZNF234, ATP1B2, TIMELESS, DUSP14, CTHRC1, CD200, IL22RA2, SACK1A, NPM1, WDR82, MED25, OR11H4, UPK3B, LURAP1, SRSF9, ATP6V1B2,
SCARA3, NDUFS3, UNG, ARHGAP8, STXBP1, SPDYE16, CCR2, TSPO2, SASH1, FMR1NB, PNPLA3, UBTFL1, TAF13, ZNF444, TRIM38, KLB, IGFLR1, PSPN, MEAK7, GET1, HEXD, TMEM268, GASK1A, MCTS2, FAM240A,
SPMIP5, ITGA1, TBKBP1, CALCOCO1, NKIRAS2, SVOPL, NACA, OR1J4, ZNF276, SIRPA, PPIAL4E, TECPR2, PCDHGA5, PHF6, PROSER3, ABL1, NSUN5, CFAP36, HHAT, SLC25A53, SMYD2, TMEM53, AGO1, CARD6, AMER3,
PELO, RCC1, ARGFX, IFITM10, DEFB123, MRGPRX4, MICA, ENG, BLOC1S2, CIZ1, TCEAL4, RNF138, GPR107, MOGAT3, MOGAT1, SENP2, RITA1, RPP30, MBD3L4, FCGBP, CROCC, OR8A1, IGFL4, RCL1, CTR9,
ARID3A, SACM1L, CES1, FRMD6, PPP2R5D, WDR35, OR4F6, S1PR3, HBQ1, HSPB6, COG6, ADGRB1, CDKL1, HNRNPCL4, CINP, MYL10, ABCC11, ZMYM4, JADE1, STX11, OR10H1, ZNF726, RUSF1, ACOD1, HAPSTR1,
VXN, GCNA, ARMH1, ZNG1E, MIURF, ARK2C, ERGIC1, PTPMT1, SUGCT, THRA, BCL2L12, TMEM37, CHST11, FBXO47, CCDC22, SARM1, DNAJC15, PGK2, TADA1, KXD1, TAC3, FBP1, JAK3, CXCR6, SERPINB10,
ZNF706, ZSCAN4, ACD, CPM, OR8H3, SFI1, KPNA7, HSPB3, DEFB119, DCAF8L1, NOP58, UBB, CLCA4, GALNT12, ATP6V0D2, DDX56, SYMPK, SIAE, NLRP13, EXOC1, RNF135, NPIPA2, NPIPA3, LARP7, ZGRF1,
NDUFA2, NDUFA1, FABP3, RNF41, MCM5, IQCK, KRT25, NCF1, MILR1, OR5B12, BNIP1, TERF2IP, STK17B, SRPX2, NTRK1, ADAM30, NDUFS4, LIPC, RPS10, CHRD, RNF113A, DEFB104B, RARS2, ORC3, RGS20,
CLEC17A, SYT12, ANAPC16, MRPS35, PPP2R2A, TMEM40, RPS7, APOBEC3F, SCEL, COQ8A, HIKESHI, PLAAT3, GUCA1ANB-GUCA1A, SPMIP8, VCF1, PDK3, PDK2, SEC61A1, MYLK2, THEMIS2, COMMD10, BCL2L2, OR1M1, ZBTB8A, GTSE1,
MGST1, PRSS51, RAP1GAP2, MAPK15, LDAH, KCNH8, TMEM213, ICA1L, G6PC2, POLR1A, PFKFB2, CD180, UBE2Q1, CDK18, CPB2, ZNF551, VAMP4, MIDN, PEAR1, HORMAD1, TMEM151A, FBXL2, DDX47, ZNF23, CHEK1,
METTL1, GGTA1, FBXW10B, OR2B8, MAGT1, VMP1, SAMD4B, PSG8, RIPPLY3, RAD54L, SPEF2, ATP6V1E2, CPA4, HNRNPM, SPATA4, COX19, TMEM204, PRSS2, PIH1D1, GFI1B, ENDOU, FRZB, CCDC54, APBA2, PIK3C2G,
STARD10, ERAL1, RNF145, EEF1B2, NPL, ARSH, LYPLA2, MYSM1, PMEL, GMFG, RBM6, TNFSF12, CCL3L3, TPST2, CASP2, CELA3B, ZCCHC7, NFE2L3, RNF11, TPRN, MBL2, NDUFS1, ARAP1, SPATA31D4, SPATA31D3,
NELFCD, EXPH5, DDTL, OR52E2, NOSTRIN, ZMYM3, ZG16, PITHD1, ABRAXAS2, ETFBKMT, CDIN1, DRD5, RETNLB, RBAK-RBAKDN, ZBTB3, USH2A, TSHR, INTS6, PPP1R7, METTL23, BTN1A1, PLAGL1, ENPP4, KDM3A, WDR36,
DMTF1, HLA-DRA, OR4Q3, ZNF460, KIFAP3, TAF9B, GPX2, CAMKK1, CSNK1G1, SIPA1L1, KCTD10, CDH26, UBXN11, HIGD2B, SNRNP200, MLIP, ZDHHC22, UBE3B, NAA25, MPV17L2, GHDC, SEMG2, HVCN1, SEC22B, PRPF4,
TBC1D2B, EPN2, BIN2, HTR4, SLC22A5, PGM2, CDC26, USPL1, IL17D, WNK4, SDC2, SPACA5, CCDC136, ATG4D, CEP55, OR2G6, ZNF343, STX4, BCHE, ADGB, ADAD1, GABRA6, AKR1C1, DENND5A, SH2D7,
OR10A2, CASP1, CD207, CARD16, TBX22, LIPF, ACMSD, BBS4, PAK4, GAST, GGACT, RABEPK, PI4K2A, UBXN4, CYP2S1, ATP6V1G3, HTR3E, TRIM49C, ENKUR, TMPRSS4, SF3B2, ZNF226, TAS2R60, CACHD1, LINC02268,
OR52N5, ANKDD1A, USP18, ANKRD54, ITGB6, HSCB, ERICH2, FBXO38, AK4, GPR45, RALB, SUMF2, CAND2, PGBD2, HIPK3, FAM229A, CA14, COX17, USP54, OR5K4, SLMAP, PRMT3, CELF5, QTRT1, GJA1,
MTRF1L, RAB11FIP5, DLC1, CHEK2, BTBD3, STRIT1, KRR1, RSPH9, CTSS, NRDE2, AEBP2, HCLS1, PLBD1, SRRM5, NEK2, ARHGEF6, SIL1, MIS12, VIPR1, NEUROD2, EIF4EBP2, SPINT1, CNDP1, FAM110A, UGT2A3,
MIB2, RERG, TLR4, DEFB104A, ST3GAL4, ITPR1, DLK1, KDM4B, FDXACB1, SELENOT, NOCT, H3C13, CIMIP2A, OR52N1, MAGEH1, AGXT, CASQ1, KCNA4, LHPP, SNRPD3, DCC, NFKBID, FBXO46, CEBPZ, SCN11A,
WDR48, GCH1, CCL21, GP1BB, ODAM, MRPS24, TMEM150B, ZNF738, NDUFAF7, GUCD1, CYP3A43, HNRNPH2, ZNF397, ADAMTS13, ZNF485, OSBPL10, PBDC1, RNF139, DBN1, PDZK1, DPPA4, PLP1, TMEM216, MYOM2, FOLR2,
CELA3A, IZUMO3, NPPB, ADGRE5, LCE1C, ASB15, PIGN, SAP18, CETN3, OR2A25, POMK, SUMO2, SLC12A5, MGLL, MKLN1, UGT2B7, SERPINA7, IQCF3, SPRR2A, OR10H4, HDGFL2, RELCH, ALKAL1, H2BC13, CENPVL1,
TOP6BL, HLA-DQA1, VTI1A, WDR45, DDX60, TAF1, ADGRF3, DISP1, ZNF829, LYZL1, OR14A2, ZFC3H1, PDE8B, MRGPRX1, TPO, ZNF568, VKORC1L1, LGALS8, EIF1AY, LEMD1, GIMAP2, NPRL3, TLX1, NUDT9, CACNA1E,
OR6Y1, LRRTM2, PARK7, TAF6L, VSIG1, GPR33, GPX3, SELENOH, PCARE, CFAP44, RARA, NUF2, RIOK2, SPX, SPINK13, ADAMTSL3, AZGP1, RAB17, ZNF664, PKDCC, AMN1, TCP11L2, LIPI, LEAP2, MARS1,
RADX, OR4D1, TXNL1, CTXN3, TEX11, KLK15, WDR7, GPR18, NSUN3, MFGE8, AP1S3, KCNJ15, DUT, IL23R, OR5AS1, DTX3L, SEPSECS, ASB14, CASP9, CD1E, SCGN, CYP3A7-CYP3A51P, ARHGAP9, TBL1XR1, PDE1C,
GK2, QTRT2, TCIM, DHFR2, NUDC, CMC2, SYN2, CCDC167, DSCAM, SPPL2C, MYO10, GPATCH3, TRDN, GPR22, FETUB, RCBTB2, PCK1, MS4A3, KLHDC7B, GK3, CT45A8, GML, RABL3, SLC19A2, CEACAM21,
SCTR, SLC38A4, TRPC5OS, REPS1, BTN3A2, ATP13A1, SOCS4, SLC35H1

Gene list: RHOXF1
Rhox homeobox family, member 1. This gene is a member of the PEPP subfamily of paired-like homoebox genes. The gene may be regulated by androgens and epigenetic mechanisms. The encoded nuclear protein is likely a transcription factor that may play a role in human reproduction. [provided by RefSeq, Dec 2012] (NCBI Entrez Gene Database, 158800)
Link: https://ncbi.nlm.nih.gov/gene/158800
